# Human adenovirus 23 fibre protein (gene: L5)

Organism: Homo sapiens
Source: Enrichr library Virus-Host PPI P-HIPSTer 2020
Set type: human proteins that interact, or are predicted to interact, with a virus or viral protein
Resource: http://phipster.org/

Genes (160):
POTEJ, ANKRD35, EHMT2, RBL1, ANKRD66, FANK1, ASB12, NFKB2, FEM1B, TTN, ASB14, TRPA1, NFKB1, VCAM1, ICOSLG, PPP1R16B, ASB3, ANK3, ASB1, ANKRD63, APP, CXADR, SRC, ASB16, ANKRD27,
ANKRD13C, ESPNL, ANKRD19P, B2M, ATM, ACAP1, ABTB2, CLMP, ZDHHC13, CAMTA2, ANKS1A, TEX14, ASPG, FN1, UACA, ASB13, TANC1, BCORL1, HLA-DMA, STAT1, TNNI3K, TONSL, VSIG4, ANKRD36B, ANKRD54,
SMAD3, ANKRD37, ANKS1B, ANK1, ANKRD65, ANKRD33B, ANKRD30B, CDKN2A, ASB5, CSNK2A1, NOTCH4, ANKRD52, EHMT1, POTEE, ASB11, DAPK1, ANKRD61, RIPK4, ANKRD20A1, ASB10, NFKBIE, ANKEF1, PPP1R16A, IBTK, STAT3,
RFXANK, MIB1, TANC2, ANKS4B, POTEF, FEM1C, FEM1A, EP300, ANKDD1A, ANKRD24, ASZ1, VTCN1, AP2A1, ASB18, PPP1R12B, ANK2, ANKRD6, ASB15, ANKRD55, LRIG3, INVS, HAPLN4, ANKRA2, KIDINS220, PPP1R27,
ANKS3, NFKBIA, ANKRD44, GABPB2, ASB8, ANKRD49, ASB7, UBC, ANKRD30A, TNKS2, HACE1, ANKRD42, ANKRD13B, ANKRD16, ANKRD28, RBL2, ANKRD50, MDM2, TNKS, ANKRD20A4P, ANKRD17, ANKRD36C, ANKRD60, PLA2G6, ANKRD23,
NECTIN3, POTEG, POTEI, BCAN, NOTCH1, UBD, RB1, ANKRD20A8P, BTNL10P, BTNL9, ANKRD1, BARD1, ARRB2, TRIM28, ANKK1, ESPN, CASKIN1, IGSF8, USH1G, GABPB1, PPP1R12C, ANKMY2, NOTCH2, ILK, ANKHD1,
BTNL2, VSIG8, NFKBIZ, GRB2, ASB4, CTNNB1, BAG3, CASKIN2, LRIG2, BRCA1
